Phenotype: normal snRNA 3'-end processing
Species: Schizosaccharomyces pombe
Database: PomBase single-locus phenotype annotations
Description: A cellular process phenotype observed in the vegetative growth phase of the life cycle in which formation of the mature 3' end of an snRNA molecule is normal (i.e. indistinguishable from wild type).
Identifier: FYPO:0003599
Synonyms: normal snRNA 3'-end processing during vegetative growth
Parent terms: is a normal cellular process during vegetative growth

Genes whose perturbation gives this phenotype (1):
- snu2 (ncRNA): snu2-M7 (nucleotide_mutation, Not assayed or wild type, gel electrophoresis) PMID:10445882
